microRNA set: Snora74a
Species: Mus musculus
Database: miEAA, NPInter mature

microRNAs (3):
mmu-miR-6240 mmu-miR-294-3p mmu-miR-320-3p
